Organism: Homo sapiens
Source: miEAA, miRTarBase mature

microRNAs (32):
- hsa-miR-1237-5p
- hsa-miR-124-3p
- hsa-miR-1286
- hsa-miR-1296-3p
- hsa-miR-3135b
- hsa-miR-3652
- hsa-miR-3677-5p
- hsa-miR-3689d
- hsa-miR-370-5p
- hsa-miR-3714
- hsa-miR-4430
- hsa-miR-4436a
- hsa-miR-4447
- hsa-miR-4460
- hsa-miR-4472
- hsa-miR-4488
- hsa-miR-4697-5p
- hsa-miR-4727-3p
- hsa-miR-5000-3p
- hsa-miR-564
- hsa-miR-615-3p
- hsa-miR-6755-5p
- hsa-miR-6806-5p
- hsa-miR-6808-5p
- hsa-miR-6822-3p
- hsa-miR-6846-5p
- hsa-miR-6848-5p
- hsa-miR-6851-5p
- hsa-miR-6893-5p
- hsa-miR-760
- hsa-miR-8057
- hsa-miR-940

microRNA set: SMOX
